Organism: Homo sapiens
Source: ChEA3 tissue library, lung
Content: genes co-expressed with the factor in samples of this tissue

Co-expressed genes (300):
CCDC122, KCNB1, CLN5, ZNF471, CCDC125, ACOT11, ZSCAN30, MYLK3, ZNF519, ASB3, FAM228B, PCDHA4, ZC3H11D, KIAA1328, TMEM212, MTRFR, SULT1B1, INTU, ERVW-1, UNC80, TMEM182, MIPOL1, KPNA5, CFAP69, ADAMTSL3,
HTN1, FAM241A, AL023806.1, RP11-10O17.1, FSIP2, OPHN1, ZNF493, CYSLTR1, PGM5P2, GADL1, C15orf40, FRK, L2HGDH, TBC1D32, WTIP, RASEF, SRD5A1, RPS6KA5, ABCC9, TBC1D8B, ORC4, SLC35E3, LCLAT1, WDPCP, ZNF37BP,
ATP9B, BLOC1S6, NOPCHAP1, C4orf36, TMEM45A, RDH16, ODF2L, PPIP5K2, ZNF670-ZNF695, APOL4, CYB5R5, MGAT4C, CCDC169, C4BPB, DPY19L2P2, METTL21A, ZNF445, EYS, FTO, RP11-536C10.3, MYORG, NEDD4, POTEC, CYP46A1, INO80C,
CYB5R4, CCDC30, STK33, CYP3A5, MAB21L3, GNRHR2, CFAP54, ALG11, GSG1, RP11-153M7.3, PARP15, LDHAL6CP, SPTLC3, RPAP2, FGF13, CCDC144A, REXO1L1P, B4GALNT2, FBXO15, HERC2P8, ATP10B, C2CD3, CECR7, HERC2P5, ZNF788P,
ACSM2A, ADAM32, TCTN1, SHISA9, NXNL2, EFCAB3, MED9, ATXN3, CRYBB2P1, AP002962.1, RP1-76C18.1, GLIPR1L2, STK3, MCF2L2, XKR9, RP11-308D16.2, LRRTM4, PACRGL, USP33, RP11-307A17.2, SHC4, RGMA, RP11-192H23.4, LINC02898, CAPS2,
EPPIN, IGFL4, AC008072.1, BBS5, FAM47E, FAM221A, UTS2B, PUS7L, HTRA4, HELB, SPATA6L, ASPA, KLHL33, ABCA9, SPINK9, SLC38A9, NEGR1, CES3, PEAK1, ZNF506, NIBAN3, UGT8, OR4A14P, ZNF793, ASTN2,
MORC4, RP11-47I22.4, RP11-9J18.1, SLC22A25, ZNF480, SCART1, CT476828.20, DYNAP, CCDC90B, SHPRH, SPP2, EFCAB6, REV3L, MROH7, DDHD1, ANKRD20A3P, SCD5, RP11-749H20.3, GYG2P1, RP11-74M13.4, TCAF2, RP11-402K9.1, ZKSCAN3, GTF2IP13, RP11-526A4.1,
RP1L1, SLCO1A2, TTC7B, TEX9, RP5-1000K24.2, HTN3, SFT2D2, ZNF780A, ANKRD20A8P, CHP2, CT476828.21, CT476828.5, COL28A1, PATE4, AGO3, MTO1, NFX1, REDIC1, TTC34, ROCK1P1, ZNF891, TECRL, SERPINA10, DUX4L19, PDE12,
PGBD2, ADH4, ZNF280D, SKINT1L, TOGARAM2, AKR1B15, CACNB4, GALR1, KIR3DX1, ZNF667, RAD51D, RP11-432M8.5, DNTTIP2, PCSK5, GOLGA8F, DUX4L26, ZNF429, FERRY3, DNM1P51, FOXD4L5, PKD1L2, USP17L11, KCNV1, AC009299.4, STARD8,
SLC27A5, CCDC144BP, NAV3, GK5, AL136097.1, ZNF124, NME7, FER, HLA-L, SLC9A4, AC008565.1, TBC1D29P, UGGT2, EPB41L4A, ZDHHC15, TTL, TPH2, CFAP92, CA5A, TRIM73, HHLA1, SZT2, MMS22L, AC073333.1, CTD-2554C21.2,
XKR4, LRRC57, HNRNPA1P54, ACSF3, KCNC4, RILPL2, PDE6A, ANKLE1, DELEC1, CEP43, ALPK1, USH2A, KCNE4, RP5-1063M23.3, TIGD1, KLF8, HINFP, RP11-484L7.2, DNAJC10, KIAA2012, FAM120C, ZNF705G, SLC14A2, ZNF8, TBCK,
KATNAL2, GRAMD4P3, AC008132.13, KIF6, FAM135B, MPV17L, NAPG, OPRM1, CHRNA7, THUMPD1, RILPL1, ZNF621, ABHD12B, CDC27P1, FGGY, TMEM192, GSTO2, FAM90A24, SLC37A2, RP11-455G16.1, USP6, ZNF426, SOD2, NANOG, TEX35

Transcription factor: ZNF562 (zinc finger protein 562)
